# regulation of developmental process (GO:0050793)

Organism: Mus musculus
Source: miEAA, GO Annotations indirect mature

microRNAs (12):
mmu-miR-5127, mmu-miR-539-5p, mmu-miR-1264-3p, mmu-miR-665-3p, mmu-miR-129-5p, mmu-miR-340-5p, mmu-miR-190a-5p, mmu-miR-223-3p, mmu-miR-150-5p, mmu-miR-128-3p, mmu-miR-425-5p, mmu-miR-136-5p
